Relations of Homo sapiens SLIT3 in MSigDB transcription factor motif sets, through Pathway Commons

SLIT3 has its expression controlled by ATP12A; CDX2; CEBPA; CEBPB; FOXA1; FOXD3; FOXF2; FOXI1; FOXJ1; FOXJ2; FOXO4; FOXQ1; HAND1; HLF; HNF4A; LEF1; MAZ; MEIS1; NF1; PAX2; PCBP1; POU2F1; POU3F2; SREBF1; STAT6.
SLIT3 has its expression controlled by ZIC1; ZIC3.